Organism: Rattus norvegicus
Source: Rat Genome Database disease ontology annotations
Evidence codes: ISO sequence orthology

Genes annotated directly (2):
- Knstrn (kinetochore-localized astrin/SPAG5 binding protein): ISO from CTD; ISO from OMIM
- Pik3cd (phosphatidylinositol-4,5-bisphosphate 3-kinase, catalytic subunit delta): ISO from CTD; ISO from OMIM; ISO from ClinVar PMID:17576681

Disease: Roifman-Chitayat Syndrome
Thios disease is an autosomal recessive digenic disorder characterized by global developmental delay, variable neurologic features such as seizures, ataxia, and optic atrophy, dysmorphic facial features, distal skeletal anomalies, and combined immunodeficiency manifest as recurrent infections.
Identifier: DOID:9000886
Synonyms: combined immunodeficiency, facial dysmorphism, optic nerve atrophy, skeletal anomalies, and developmental delay; combined immunodeficiency with faciooculoskeletal anomalies; ROCHIS; ROIFMAN-CHITAYAT SYNDROME, DIGENIC
Parent terms: is a bone development disease; is a optic nerve disease; is a syndrome; is a primary immunodeficiency disease; is a Facies; is a Developmental Disabilities
